mitotic cohesin complex
Candida albicans SC5314, Gene Ontology annotations

A cohesin complex that mediates sister chromatid cohesion during mitosis; has a subunit composition distinct from that of the meiotic cohesin complex.

Identifier: GO:0030892
Parent terms: is a cohesin complex
Aspect: cellular component
Evidence codes: IBA biological aspect of ancestor

Genes annotated directly (3):
- MCD1 (kleisin alpha): part of, IBA
- REC8: part of, IBA
- SMC3 (cohesin subunit): part of, IBA
